Organism: Mus musculus
Source: Alliance of Genome Resources curated wild-type expression (part 3 of 6)
Aspect: anatomical structure

Genes expressed here, continued:
- Nucleolin: (TS22, RNA in situ) PMID:34321999
- Gk: (TS22, RNA in situ) PMID:34321999
- Cyp7b1 (cytochrome P450, family 7, subfamily b, polypeptide 1): (TS22, RNA in situ) PMID:34321999
- Myo5a: (TS22, RNA in situ) PMID:34321999
- Barhl2 (BarH like homeobox 2): (TS22, RNA in situ) PMID:34321999
- Dlgap4 (DLG associated protein 4): (TS26, RNA in situ) PMID:35585091; (TS24, immunohistochemistry) PMID:35585091; 5 more
- Lamp2: (TS22, RNA in situ) PMID:34321999
- Zic2: (TS24, RNA in situ) PMID:20436479; (TS20, RNA in situ) PMID:20436479; 2 more
- Phactr1: (TS24, immunohistochemistry) PMID:28803787
- Myh10 (myosin, heavy polypeptide 10, non-muscle): (TS22, RNA in situ) PMID:34321999
- Hnrnpu: (TS22, RT-PCR) PMID:21873192
- Exosc6 (exosome component 6): (TS22, RNA in situ) PMID:33462115
- Nkx2-1: (TS20, RNA in situ) PMID:20436479; (TS24, RNA in situ) PMID:20436479; 1 more
- Prdm16: (TS20, immunohistochemistry) PMID:27993981; (TS24, immunohistochemistry) PMID:27993981; 1 more
- Baz1b: (TS22, RNA in situ) PMID:30186101; (TS22, RNA in situ) PMID:34321999
- Mmd2 (monocyte to macrophage differentiation-associated 2): (TS22, RNA in situ) PMID:34321999
- Pam: (TS22, RT-PCR) PMID:21873192
- Fhl1: (TS22, RNA in situ) PMID:34321999
- Myt1 (myelin transcription factor 1): (TS21, RNA in situ) PMID:24214099; (TS22, RT-PCR) PMID:21873192; 3 more
- Dcdc2b: (TS22, RNA in situ) PMID:16869982
- Tcf19 (transcription factor 19): (TS22, RNA in situ) PMID:34321999; (TS22, RNA in situ) PMID:20436479; 2 more
- Plp1: (TS21, immunohistochemistry) PMID:12966208
- Ier3ip1 (immediate early response 3 interacting protein 1): (TS22, RNA in situ) PMID:34321999
- Slc25a51: (TS22, RNA in situ) PMID:34321999
- Camk1: (TS21, RNA in situ) PMID:17056143
- Ssh2: (TS22, RNA in situ) PMID:14531860
- Mtmr10: (TS22, RNA in situ) PMID:34321999
- Lrp10: (TS22, immunohistochemistry) PMID:20005200
- Hdac8: (TS22, RNA in situ) PMID:30186101; (TS22, RNA in situ) PMID:34321999
- Ift80: (TS22, RNA in situ) PMID:34321999
- Gramd1a: (TS22, RNA in situ) PMID:34321999
- Cdc20: (TS20, RNA in situ) PMID:16420439; (TS22, RNA in situ) PMID:16420439; 2 more
- Grn: (TS23, immunohistochemistry) PMID:20737593
- Sox2ot: (TS22, RNA in situ) PMID:34321999
- Lrp6: (TS22, RNA in situ) PMID:34321999
- Extl3: (TS24, RNA in situ) PMID:15246697; (TS20, RNA in situ) PMID:15246697; 2 more
- Nkx6-2: (TS20, RNA in situ) PMID:20436479; (TS22, RNA in situ) PMID:20436479; 1 more
- Smad4: (TS22, RNA in situ) PMID:19521500
- Patz1: (TS23, immunohistochemistry) PMID:33898458
- Sec24d: (TS22, RNA in situ) PMID:34321999
- Spry2: (TS22, RNA in situ) PMID:34321999; (TS22, RNA in situ) PMID:20436479; 2 more
- Plxna4: (TS22, RNA in situ) PMID:15661641
- Plp2 (proteolipid protein 2): (TS22, RNA in situ) PMID:34321999
- Ccn1: (TS22, RNA in situ) PMID:34321999
- Fxr1: (TS22, RNA in situ) PMID:34321999
- Nexmif (neurite extension and migration factor): (TS20, RNA in situ) PMID:20436479; (TS22, RNA in situ) PMID:20436479; 1 more
- Myo6: (TS22, RNA in situ) PMID:34321999
- Camkk2: (TS22, RNA in situ) PMID:34321999
- Tpp1: (TS22, RNA in situ) PMID:34321999
- Cdh18: (TS26, RNA in situ) PMID:22102170; (TS24, RNA in situ) PMID:22102170; 1 more
- Apoc1: (TS22, RNA in situ) PMID:34321999
- Cnot6l: (TS22, RNA in situ) PMID:19521500
- Pdzd11: (TS22, RNA in situ) PMID:34321999
- Kmt2b: (TS22, RNA in situ) PMID:30186101; (TS22, RNA in situ) PMID:34321999
- Fadd: (TS22, RNA in situ) PMID:34321999
- Gpr173: (TS22, RNA in situ) PMID:34321999
- Lbhd2: (TS20, RNA in situ) PMID:20436479; (TS24, RNA in situ) PMID:20436479; 1 more
- Satb2: (TS20, RNA in situ) PMID:36482253
- Cdh24: (TS22, RNA in situ) PMID:22102170; (TS24, RNA in situ) PMID:22102170; 1 more
- Tfap2a: (TS22, RNA in situ) PMID:34321999
- Cul5 (cullin 5): (TS22, knock-in reporter) PMID:30269386; (TS24, knock-in reporter) PMID:30269386
- Taok3: (TS22, RNA in situ) PMID:34321999
- Fubp1: (TS22, RNA in situ) PMID:34321999
- Pigo (phosphatidylinositol glycan anchor biosynthesis, class O): (TS22, RNA in situ) PMID:34321999
- Sfmbt1 (Scm-like with four mbt domains 1): (TS22, RNA in situ) PMID:34321999
- Stk17b: (TS22, RNA in situ) PMID:34321999
- Foxb1: (TS24, RNA in situ) PMID:20436479; (TS22, RNA in situ) PMID:20436479; 1 more
- Pafah1b2: (TS22, RNA in situ) PMID:22522921
- Pgcka1: (TS22, RNA in situ) PMID:34321999; (TS23, RNA in situ) PMID:21267068
- Gypc: (TS22, RNA in situ) PMID:34321999
- Inpp5f: (TS20, RNA in situ) PMID:15964807
- Lamb2: (TS22, RNA in situ) PMID:34321999
- Ifi205 (interferon activated gene 205): (TS22, RNA in situ) PMID:34321999
- Rbp1: (TS22, RNA in situ) PMID:21862448; (TS22, RNA in situ) PMID:34321999
- Igf2bp1: (TS20, RNA in situ) PMID:20436479; (TS22, RNA in situ) PMID:20436479; 1 more
- Tnk2: (TS24, RNA in situ) PMID:16750431; (TS22, RNA in situ) PMID:16750431; 1 more
- Diaph1: (TS20, RNA in situ) PMID:24781755; (TS25, RNA in situ) PMID:24781755; 1 more
- Rnaseh2b: (TS22, RNA in situ) PMID:34321999
- Mt3 (metallothionein 3): (TS22, RNA in situ) PMID:34321999
- Def8: (TS22, RNA in situ) PMID:34321999
- Gyg1: (TS22, RNA in situ) PMID:34321999
- Jazf1: (TS22, RNA in situ) PMID:34321999
- Pou3f1: (TS22, RNA in situ) PMID:34321999
- Syngr2: (TS22, RNA in situ) PMID:34321999
- Fem1b: (TS22, RNA in situ) PMID:20436479; (TS20, RNA in situ) PMID:20436479; 1 more
- Sp1: (TS22, RNA in situ) PMID:34321999
- Dchs1 (dachsous cadherin related 1): (TS22, RNA in situ) PMID:34321999; (TS22, immunohistochemistry) PMID:19506035
- Tcf4: (TS23, RNA in situ) PMID:16919471; (TS22, RNA in situ) PMID:27752241; 1 more
- Septin1: (TS22, RNA in situ) PMID:34321999
- Ccdc166: (TS22, RNA in situ) PMID:34321999
- Cited2: (TS22, RNA in situ) PMID:34321999
- Adamts9: (TS22, RNA in situ) PMID:15939373
- Tsc22d1: (TS24, RNA in situ) PMID:20436479; (TS22, RNA in situ) PMID:20436479; 2 more
- Dag1 (dystroglycan 1): (TS22, RNA in situ) PMID:34321999
- Ccnq: (TS22, RNA in situ) PMID:34321999
- Clk3: (TS22, RNA in situ) PMID:19521500
- Clcn6 (chloride channel, voltage-sensitive 6): (TS22, RNA in situ) PMID:34321999
- Hdgf: (TS22, RNA in situ) PMID:19521500
- Ehmt1: (TS22, RNA in situ) PMID:30186101; (TS22, RNA in situ) PMID:34321999
- Rad21: (TS22, RNA in situ) PMID:27321927
- Arhgap25: (TS22, RNA in situ) PMID:34321999
- Tfdp2: (TS22, RNA in situ) PMID:34321999
- Aspm: (TS22, RNA in situ) PMID:12355089; (TS24, RNA in situ) PMID:12355089
- Fgf11: (TS22, RNA in situ) PMID:20798045; (TS22, RNA in situ) PMID:34321999
- Fchsd2: (TS22, RNA in situ) PMID:34321999
- Eif2b1: (TS23, RNA in situ) PMID:21267068
- Mis18bp1: (TS22, RNA in situ) PMID:34321999
- Dnaja4: (TS22, RNA in situ) PMID:34321999
- Cdca3: (TS22, RNA in situ) PMID:34321999
- Ivd: (TS22, RNA in situ) PMID:34321999
- Lhx8: (TS22, RNA in situ) PMID:20436479; (TS24, RNA in situ) PMID:20436479; 1 more
- Lef1: (TS22, RNA in situ) PMID:34321999; (TS22, RNA in situ) PMID:20436479; 2 more
- Kif1a: (TS22, RNA in situ) PMID:34321999
- Hdac2: (TS21, RNA in situ) PMID:20979029; (TS21, immunohistochemistry) PMID:18651664
- Phgdh: (TS22, RNA in situ) PMID:34321999; (TS23, immunohistochemistry) PMID:27596508
- Ccdc66 (coiled-coil domain containing 66): (TS23, RNA in situ) PMID:21267068
- Neil3: (TS22, RNA in situ) PMID:34321999
- Pde6d: (TS22, RNA in situ) PMID:19521500
- Spata13 (spermatogenesis associated 13): (TS22, RNA in situ) PMID:20436479; (TS22, RNA in situ) PMID:12799088; 3 more
- Prelid1: (TS22, RNA in situ) PMID:19521500; (TS22, RNA in situ) PMID:34321999
- Gnai2: (TS22, RNA in situ) PMID:34321999; (TS22, RNA in situ) PMID:21862448
- Ssh1: (TS22, RNA in situ) PMID:14531860
- Gjd2: (TS22, RNA in situ) PMID:34321999
- Hacd4: (TS22, RNA in situ) PMID:34321999
- Slc22a15: (TS22, RNA in situ) PMID:34321999
- Ccnl2: (TS22, RNA in situ) PMID:34321999
- Ints8: (TS22, RNA in situ) PMID:34321999
- Lhx5 (LIM homeobox protein 5): (TS22, RNA in situ) PMID:20436479; (TS24, RNA in situ) PMID:20436479; 1 more
- Cmtr1 (cap methyltransferase 1): (TS22, RNA in situ) PMID:34321999
- Mtap: (TS22, RNA in situ) PMID:34321999
- Hmgb1 (high mobility group box 1): (TS24, immunohistochemistry) PMID:12609598
- Bbs2: (TS22, RNA in situ) PMID:34321999
- Ndufv1: (TS22, RNA in situ) PMID:34321999
- Ckap2: (TS22, RNA in situ) PMID:21862448
- Plekhf2 (pleckstrin homology and FYVE domain containing 2): (TS22, RNA in situ) PMID:34321999
- Abtb2: (TS22, RNA in situ) PMID:34321999
- Dusp16: (TS22, RNA in situ) PMID:34321999
- Gpc2: (TS22, RNA in situ) PMID:34321999
- 2810459M11Rik: (TS22, RNA in situ) PMID:34321999
- Sap30bp: (TS22, RNA in situ) PMID:34321999
- Slc43a2: (TS22, RNA in situ) PMID:34321999
- Slc37a4: (TS22, RNA in situ) PMID:34321999
- Wnt3a (WNT family member 3A): (TS22, RNA in situ) PMID:20436479; (TS20, RNA in situ) PMID:20436479; 1 more
- Aatf: (TS22, RNA in situ) PMID:34321999
- Bnip3l: (TS22, RNA in situ) PMID:19521500
- Golga4: (TS22, RNA in situ) PMID:34321999
- Adam23: (TS22, RNA in situ) PMID:34321999
- Cxadr: (TS22, RNA in situ) PMID:34321999
- Sertad2: (TS22, RNA in situ) PMID:19521500
- Plod1 (procollagen-lysine, 2-oxoglutarate 5-dioxygenase 1): (TS22, RNA in situ) PMID:34321999
- Myc: (TS22, RNA in situ) PMID:34321999
- Cilk1: (TS22, RNA in situ) PMID:29539279
- Gpsm1 (G-protein signalling modulator 1 (AGS3-like, C. elegans)): (TS22, RNA in situ) PMID:34321999
- Dip2a: (TS22, RNA in situ) PMID:34321999
- Mms22l: (TS22, RNA in situ) PMID:34321999
- Arhgef40: (TS22, RNA in situ) PMID:34321999
- Fitm2: (TS22, RNA in situ) PMID:34321999
- Hepacam: (TS22, RNA in situ) PMID:34321999
- Sipa1l2: (TS22, RNA in situ) PMID:34321999
- Fmr1 (fragile X messenger ribonucleoprotein 1): (TS22, RNA in situ) PMID:34321999
- Zc3h4: (TS22, RNA in situ) PMID:19521500
- Cbx5: (TS22, RNA in situ) PMID:30186101; (TS22, RNA in situ) PMID:34321999
- Srsf7: (TS22, RNA in situ) PMID:23818142; (TS22, RNA in situ) PMID:34321999
- Wee1: (TS22, RNA in situ) PMID:34321999
- Kdm5a: (TS22, RNA in situ) PMID:30186101; (TS22, RNA in situ) PMID:34321999
- Hunk: (TS22, RNA in situ) PMID:34321999
- Akna: (TS22, RNA in situ) PMID:34321999
- Slc2a1: (TS22, RNA in situ) PMID:34321999
- Tuba1a: (TS22, RNA in situ) PMID:34321999; (TS24, RNA in situ) PMID:17584854
- Ccdc90b: (TS22, RNA in situ) PMID:34321999
- Eif3f: (TS22, RNA in situ) PMID:34321999
- Adss2: (TS22, RNA in situ) PMID:34321999
- Nrk: (TS22, RNA in situ) PMID:34321999
- Htr1d: (TS24, RNA in situ) PMID:16824687
- Ube2g2 (ubiquitin-conjugating enzyme E2G 2): (TS22, RNA in situ) PMID:34321999
- Plcb4: (TS22, RNA in situ) PMID:34321999
- Atp1a1: (TS22, RNA in situ) PMID:34321999
- Mtrr: (TS22, RNA in situ) PMID:19521500
- Maml1: (TS22, RNA in situ) PMID:34321999
- Srsf3: (TS24, RNA in situ) PMID:34354569; (TS22, RNA in situ) PMID:23818142; 4 more
- Cgrrf1: (TS22, RNA in situ) PMID:34321999
- Stk24: (TS22, RNA in situ) PMID:34321999; (TS23, immunohistochemistry) PMID:34518307
- Mcts1: (TS22, RNA in situ) PMID:34321999
- Tnc: (TS22, RT-PCR) PMID:16420439; (TS22, RNA in situ) PMID:9856459; 5 more
- Cnot10: (TS22, RNA in situ) PMID:34321999
- Il17rd: (TS22, RNA in situ) PMID:34321999
- Itsn2 (intersectin 2): (TS22, RNA in situ) PMID:34321999
- Fcer1g: (TS22, RNA in situ) PMID:34321999
- Kdm3b: (TS22, RNA in situ) PMID:30186101; (TS22, RNA in situ) PMID:34321999
- Kif15: (TS22, RNA in situ) PMID:25391964
- Serinc5: (TS22, RNA in situ) PMID:34321999
- Arhgdib: (TS22, RNA in situ) PMID:19521500
- Adamts10: (TS23, RNA in situ) PMID:15355968
- Tmem178: (TS22, RNA in situ) PMID:34321999
- Mavs: (TS22, RNA in situ) PMID:34321999
- Exoc6: (TS22, RNA in situ) PMID:34321999
- Brca2: (TS22, RNA in situ) PMID:34321999
- Ccm2: (TS22, RNA in situ) PMID:16455310
- Septin14: (TS23, immunohistochemistry) PMID:20181826
- Lrrk2: (TS22, RNA in situ) PMID:20403420; (TS24, RNA in situ) PMID:20403420
- Cd81: (TS22, RNA in situ) PMID:34321999
- Macroh2a1: (TS23, immunohistochemistry) PMID:34046991; (TS21, immunohistochemistry) PMID:34046991
- Heg1: (TS22, RNA in situ) PMID:21862448; (TS22, RNA in situ) PMID:34321999
- Negr1: (TS24, RNA in situ) PMID:34599206; (TS22, RNA in situ) PMID:34321999
- 2900092D14Rik (RIKEN cDNA 2900092D14 gene): (TS22, RNA in situ) PMID:34321999
- Fgfbp3: (TS23, RNA in situ) PMID:21267068; (TS22, RNA in situ) PMID:34321999
- Frmd4a: (TS22, RNA in situ) PMID:34321999
- Elovl6 (ELOVL fatty acid elongase 6): (TS22, RNA in situ) PMID:34321999
- Ddx46: (TS22, RNA in situ) PMID:19521500
- Rps11: (TS22, RNA in situ) PMID:19521500
- Map3k5: (TS22, RNA in situ) PMID:20798045
- Bhlhe40 (basic helix-loop-helix family, member e40): (TS22, RNA in situ) PMID:34321999
- Ccdc102a (coiled-coil domain containing 102A): (TS22, RNA in situ) PMID:34321999
- Nova2: (TS22, RNA in situ) PMID:34321999
- Thbs1: (TS22, RNA in situ) PMID:20436479; (TS24, RNA in situ) PMID:20436479; 1 more
- Pde1b (phosphodiesterase 1B, Ca2+-calmodulin dependent): (TS22, RNA in situ) PMID:34321999
- Stk3: (TS22, RNA in situ) PMID:34321999
- Spc24: (TS22, RT-PCR) PMID:16420439; (TS24, RT-PCR) PMID:16420439; 4 more
- Taok1: (TS22, RNA in situ) PMID:34321999
- Ptprz1: (TS22, RNA in situ) PMID:34321999
- Magel2: (TS24, RNA in situ) PMID:20436479; (TS20, RNA in situ) PMID:20436479; 1 more
- Tmem151b: (TS22, RNA in situ) PMID:34321999
- Wnt9a: (TS20, RNA in situ) PMID:20436479; (TS22, RNA in situ) PMID:20436479; 1 more
- Snhg8: (TS22, RNA in situ) PMID:34321999
- Epn2: (TS22, RNA in situ) PMID:34321999
- Rps6ka3: (TS22, RNA in situ) PMID:34321999; (TS21, immunohistochemistry) PMID:20832397
- Shmt1 (serine hydroxymethyltransferase 1 (soluble)): (TS22, RNA in situ) PMID:34321999
- Zdhhc9: (TS22, RNA in situ) PMID:34321999
- Ddx39a: (TS22, RNA in situ) PMID:34321999
- Melk: (TS22, RNA in situ) PMID:34321999
- Nf1: (TS23, immunohistochemistry) PMID:8314000
- Rapgef1: (TS20, RNA in situ) PMID:18506028; (TS23, RNA in situ) PMID:18506028
- Ikbkb: (TS22, RNA in situ) PMID:34321999
- Myb: (TS22, RNA in situ) PMID:34321999
- Fam98b: (TS22, RNA in situ) PMID:19521500
- Srgap2 (SLIT-ROBO Rho GTPase activating protein 2): (TS23, RNA in situ) PMID:21267068; (TS21, RNA in situ) PMID:15328020; 2 more
- Ints13: (TS22, RNA in situ) PMID:34321999
- Irs4: (TS20, RNA in situ) PMID:20436479
- Fzd9: (TS22, RNA in situ) PMID:34321999
- Tasor2: (TS22, RNA in situ) PMID:34321999
- Cacnb4 (calcium channel, voltage-dependent, beta 4 subunit): (TS22, RNA in situ) PMID:34321999
- Mapre2: (TS22, immunohistochemistry) PMID:41725360
- Zic3: (TS20, RNA in situ) PMID:20436479; (TS22, RNA in situ) PMID:20436479; 1 more
- Fyn: (TS22, RNA in situ) PMID:34321999
- Mrps31: (TS22, RNA in situ) PMID:19521500
- Tra2b: (TS23, immunohistochemistry) PMID:23818142; (TS22, RNA in situ) PMID:34321999
- Iars1: (TS22, RNA in situ) PMID:19521500
- Kdm3a (lysine (K)-specific demethylase 3A): (TS22, RNA in situ) PMID:30186101; (TS22, RNA in situ) PMID:34321999
- Tmem184c: (TS22, RNA in situ) PMID:19521500
- Pak2: (TS23, immunohistochemistry) PMID:19819308; (TS22, immunohistochemistry) PMID:19819308
- H2az2: (TS21, immunohistochemistry) PMID:31712428; (TS24, immunohistochemistry) PMID:31712428
- Smpdl3a: (TS22, RNA in situ) PMID:34321999
- Ss18: (TS22, RNA in situ) PMID:30186101; (TS22, RNA in situ) PMID:34321999
- Fxn: (TS22, RNA in situ) PMID:9241270; (TS20, RNA in situ) PMID:9241270; 1 more
- Myo1c: (TS22, RNA in situ) PMID:34321999
- Tuba1b: (TS22, RNA in situ) PMID:34321999
- Ndrg2: (TS24, RNA in situ) PMID:22143493; (TS26, RNA in situ) PMID:22143493; 6 more
- Prkar2b: (TS22, RNA in situ) PMID:34321999
- Prmt1: (TS22, RNA in situ) PMID:34321999
- Ccl27a: (TS22, RNA in situ) PMID:34321999
- Ptn: (TS22, RNA in situ) PMID:21862448; (TS22, RNA in situ) PMID:34321999
- Bex2: (TS22, RNA in situ) PMID:19521500
- Smarca5: (TS22, RNA in situ) PMID:30186101; (TS22, RNA in situ) PMID:34321999
- Ash1l: (TS22, RNA in situ) PMID:30186101; (TS22, RNA in situ) PMID:34321999
- Slain2: (TS22, RNA in situ) PMID:34321999
- Mlf2: (TS22, RNA in situ) PMID:19521500
- Trmt112: (TS24, RNA in situ) PMID:22685353
- Atxn2: (TS23, immunohistochemistry) PMID:11471052
- Nudt5: (TS22, RNA in situ) PMID:34321999
- Ppargc1a: (TS22, RNA in situ) PMID:34321999
- Xpo1: (TS22, RNA in situ) PMID:34321999; (TS23, immunohistochemistry) PMID:32008040; 1 more
- Emb: (TS22, RNA in situ) PMID:34321999
- Hk2: (TS22, RNA in situ) PMID:34321999
- Ccdc136: (TS22, RNA in situ) PMID:34321999
- Nrarp: (TS22, RNA in situ) PMID:34321999
- Bmp4: (TS20, RNA in situ) PMID:20436479; (TS24, immunohistochemistry) PMID:9786991; 3 more
- Eepd1: (TS22, RNA in situ) PMID:34321999
- Abcd2: (TS22, RNA in situ) PMID:34321999
- Pole3: (TS22, RNA in situ) PMID:30186101; (TS22, RNA in situ) PMID:34321999
- Ercc6l: (TS22, RNA in situ) PMID:34321999
- Cdca7l: (TS22, RNA in situ) PMID:34321999
- Cenpu: (TS22, RNA in situ) PMID:34321999
- Sinhcaf: (TS22, RNA in situ) PMID:34321999
- Leng9 (leukocyte receptor cluster (LRC) member 9): (TS23, RNA in situ) PMID:21267068
- Sox5: (TS21, RNA in situ) PMID:22735158
- Oser1: (TS22, RNA in situ) PMID:19521500
- Ecm2: (TS23, RNA in situ) PMID:21267068
- Ap1g1: (TS23, immunohistochemistry) PMID:11591131
- Bhlhb9: (TS20, RNA in situ) PMID:20436479; (TS24, RNA in situ) PMID:20436479; 1 more
- Tnfrsf19: (TS22, RNA in situ) PMID:34321999
- Cdh22: (TS24, RNA in situ) PMID:22102170
- Sncaip: (TS22, RNA in situ) PMID:34321999
- Cdc45 (cell division cycle 45): (TS22, RNA in situ) PMID:34321999
- Ptbp2: (TS21, RNA in situ) PMID:15328020
- Onecut3: (TS22, RNA in situ) PMID:34321999
- Calcoco1: (TS22, RNA in situ) PMID:34321999
- Islr2: (TS20, RNA in situ) PMID:20436479; (TS22, RNA in situ) PMID:20436479; 1 more
- Kif7: (TS22, RNA in situ) PMID:34321999
- Cdk4: (TS22, RNA in situ) PMID:19521500; (TS22, RNA in situ) PMID:34321999; 1 more
- Cul3 (cullin 3): (TS22, RNA in situ) PMID:34321999; (TS23, immunohistochemistry) PMID:34518307
- Appl2: (TS23, RNA in situ) PMID:21267068
- Eif4enif1: (TS20, immunohistochemistry) PMID:26609159; (TS20, immunohistochemistry) PMID:25456498; 2 more
- Ucp2: (TS23, immunohistochemistry) PMID:28276603
- Lpar2: (TS24, immunohistochemistry) PMID:35151977; (TS23, RNA in situ) PMID:21267068; 1 more
- Atp1b1: (TS23, RNA in situ) PMID:21267068
- Kcnk10: (TS23, RNA in situ) PMID:23236211; (TS25, RNA in situ) PMID:23236211
- Isca1: (TS22, RNA in situ) PMID:19521500
- Map3k7 (mitogen-activated protein kinase kinase kinase 7): (TS22, RNA in situ) PMID:34321999
- Gabrb1 (gamma-aminobutyric acid type A receptor subunit beta 1): (TS22, RNA in situ) PMID:34321999
- Rcc2: (TS22, RNA in situ) PMID:34321999
- Dmbx1: (TS22, RNA in situ) PMID:20436479; (TS24, RNA in situ) PMID:20436479; 1 more
- Mir9-3hg: (TS22, RNA in situ) PMID:34321999
- Per3: (TS24, RNA in situ) PMID:30971765
- Map2: (TS24, western) PMID:12223406
- Ddx11: (TS22, RNA in situ) PMID:34321999
- Amy2a5: (TS22, RNA in situ) PMID:34321999
- Cdk5r1: (TS23, RNA in situ) PMID:8090221
- Plod2: (TS22, RNA in situ) PMID:34321999
- Ranbp1: (TS22, RNA in situ) PMID:34321999; (TS24, immunohistochemistry) PMID:14614146
- Trim32: (TS22, immunohistochemistry) PMID:23828567; (TS22, RNA in situ) PMID:34321999
- Trp53bp2: (TS22, RNA in situ) PMID:34321999
- Six2: (TS22, RNA in situ) PMID:34321999
- Lmcd1: (TS22, RNA in situ) PMID:34321999
- Rfc3: (TS22, RNA in situ) PMID:34321999
- Nono: (TS22, RNA in situ) PMID:34321999
- Foxp2: (TS22, RNA in situ) PMID:34321999; (TS22, RNA in situ) PMID:12687690; 3 more
- Spop (speckle-type BTB/POZ protein): (TS22, RNA in situ) PMID:34321999
- Nos1: (TS22, RNA in situ) PMID:20436479; (TS20, RNA in situ) PMID:20436479; 1 more
- Rasgrp3: (TS22, RNA in situ) PMID:34321999
- Ubr7: (TS22, RNA in situ) PMID:34321999
- Qki: (TS22, RNA in situ) PMID:34321999; (TS22, RNA in situ) PMID:25391964
- Parm1: (TS24, RNA in situ) PMID:20436479; (TS20, RNA in situ) PMID:20436479; 2 more
- Lrp2: (TS22, RNA in situ) PMID:34321999
- Csmd1: (TS22, RNA in situ) PMID:34321999
- Wdfy3: (TS22, RNA in situ) PMID:34321999
- Necab1: (TS22, RNA in situ) PMID:34321999
- Zeb1 (zinc finger E-box binding homeobox 1): (TS22, RNA in situ) PMID:34321999
- Nol6: (TS22, RNA in situ) PMID:34321999
- Elavl2: (TS24, RNA in situ) PMID:21368052; (TS22, RNA in situ) PMID:21368052; 1 more
- Rgs20: (TS22, RNA in situ) PMID:34321999
- Pfn1: (TS22, RNA in situ) PMID:34321999
- Bbx: (TS24, immunohistochemistry) PMID:23852417; (TS22, immunohistochemistry) PMID:23852417; 1 more
- Cdca8: (TS22, RNA in situ) PMID:34321999
- Glt28d2: (TS22, RNA in situ) PMID:34321999
- Sdccag8: (TS23, immunohistochemistry) PMID:25088364; (TS24, immunohistochemistry) PMID:25088364; 2 more
- Ryr2 (ryanodine receptor 2, cardiac): (TS20, immunohistochemistry) PMID:11860456; (TS21, immunohistochemistry) PMID:11860456
- Tmem132c: (TS23, RNA in situ) PMID:21267068; (TS22, RNA in situ) PMID:35690356; 1 more
- Igdcc4 (immunoglobulin superfamily, DCC subclass, member 4): (TS22, RNA in situ) PMID:34321999
- Arl14ep: (TS22, RNA in situ) PMID:19521500
- Trps1: (TS24, RNA in situ) PMID:21862448; (TS22, RNA in situ) PMID:21862448
- Snai1 (snail family zinc finger 1): (TS24, immunohistochemistry) PMID:24719096
- Cnbp: (TS22, RNA in situ) PMID:34321999
- Mir17: (TS26, RNA in situ) PMID:24314167; (TS23, RNA in situ) PMID:24314167
- Tagln2: (TS22, RNA in situ) PMID:34321999; (TS23, RNA in situ) PMID:21267068
- Sesn1: (TS22, RNA in situ) PMID:34321999
- Fabp5: (TS22, RNA in situ) PMID:34321999
- Rhog: (TS22, RNA in situ) PMID:34321999
- Puf60: (TS22, RNA in situ) PMID:19521500
- Draxin: (TS22, RNA in situ) PMID:34321999
- Ark2c: (TS22, RNA in situ) PMID:34321999
- Atp7b: (TS22, RNA in situ) PMID:34321999
- Birc5: (TS22, RNA in situ) PMID:21862448; (TS22, RNA in situ) PMID:34321999
- Tpx2 (TPX2, microtubule-associated): (TS20, immunohistochemistry) PMID:38605277; (TS22, RNA in situ) PMID:29229923; 1 more
- Mir124-2hg: (TS24, RNA in situ) PMID:20436479; (TS20, RNA in situ) PMID:20436479; 1 more
- Fanca (Fanconi anemia, complementation group A): (TS22, RNA in situ) PMID:34321999
- Phf13: (TS23, RNA in situ) PMID:21267068
- Trip13: (TS22, RNA in situ) PMID:34321999
- Maoa: (TS22, RNA in situ) PMID:19521500
- Mbnl2: (TS22, RNA in situ) PMID:34321999
- Ran: (TS20, RNA in situ) PMID:16420439; (TS22, RNA in situ) PMID:19521500; 3 more
- Slc16a6: (TS22, RNA in situ) PMID:34321999
- Prickle2: (TS22, RNA in situ) PMID:34321999
- Cdh4: (TS22, RNA in situ) PMID:34321999; (TS20, RNA in situ) PMID:9367432; 2 more
- Hs3st2: (TS24, RNA in situ) PMID:15944372
- Cdt1: (TS22, RNA in situ) PMID:19521500; (TS22, RNA in situ) PMID:34321999
- Smim30 (small integral membrane protein 30): (TS22, RNA in situ) PMID:34321999
- Top1: (TS22, RNA in situ) PMID:19521500
- Cox6b2: (TS22, RNA in situ) PMID:34321999
- Nuf2: (TS22, RNA in situ) PMID:34321999
- A130010J15Rik: (TS22, RNA in situ) PMID:19521500
- Socs2: (TS22, RNA in situ) PMID:10867663
- Mtch2: (TS22, RNA in situ) PMID:19521500
- Fcho1: (TS22, RNA in situ) PMID:34321999
- Otud4: (TS22, RNA in situ) PMID:35830814; (TS25, RNA in situ) PMID:35830814
- Mir291b: (TS23, RNA in situ) PMID:21267068
- Nav2: (TS25, RNA in situ) PMID:32081718
- Cdh19: (TS26, RNA in situ) PMID:22102170; (TS22, RNA in situ) PMID:22102170; 1 more
- Tmem107: (TS22, RNA in situ) PMID:34321999
- Smurf1: (TS22, RNA in situ) PMID:34321999
- Stim2: (TS22, RNA in situ) PMID:34321999
- Dsn1: (TS22, RNA in situ) PMID:34321999
- Sall3: (TS20, RNA in situ) PMID:23720416; (TS22, RNA in situ) PMID:34321999; 1 more
- Rimklb (ribosomal modification protein rimK-like family member B): (TS22, RNA in situ) PMID:34321999
- Phb1: (TS22, RNA in situ) PMID:34321999
- Tpbg: (TS22, RNA in situ) PMID:34321999; (TS22, RNA in situ) PMID:21862448; 1 more
- Etl4: (TS23, RNA in situ) PMID:21267068; (TS22, RNA in situ) PMID:17953485; 1 more
- Wdr83: (TS23, immunohistochemistry) PMID:41381792; (TS22, immunohistochemistry) PMID:41381792
- Rnf220: (TS22, RNA in situ) PMID:34321999
- Atp6v1b1: (TS23, RNA in situ) PMID:21267068
- Dach1 (dachshund family transcription factor 1): (TS22, RNA in situ) PMID:34321999
- Cdk1: (TS22, RNA in situ) PMID:34321999
- Lrrc45: (TS22, RNA in situ) PMID:34321999
- Pdlim7 (PDZ and LIM domain 7): (TS22, RNA in situ) PMID:34321999
- Maged1: (TS24, RNA in situ) PMID:12204258; (TS23, RNA in situ) PMID:12204258; 1 more
- Ccl2: (TS23, RNA in situ) PMID:21267068
- Numa1: (TS22, RNA in situ) PMID:34321999
- Hmbox1: (TS22, RNA in situ) PMID:34321999
- Tmem14c: (TS23, RNA in situ) PMID:21267068
- B4galt1: (TS22, RNA in situ) PMID:34321999
- H2ax: (TS21, immunohistochemistry) PMID:26290337; (TS22, RNA in situ) PMID:34321999; 1 more
- Stam2: (TS24, RNA in situ) PMID:22143071; (TS24, knock-in reporter) PMID:22143071
- Nkiras2: (TS22, RNA in situ) PMID:19521500
- Zfp41: (TS22, RNA in situ) PMID:34321999
- Kif23: (TS22, RNA in situ) PMID:34321999
- Ddi1: (TS22, RNA in situ) PMID:29788202
- Hdac11: (TS22, RNA in situ) PMID:30186101; (TS22, RNA in situ) PMID:34321999
- Pacsin3: (TS22, RNA in situ) PMID:34321999; (TS22, RNA in situ) PMID:19521500
- Cep164: (TS22, RNA in situ) PMID:34321999
- Sall1: (TS22, RNA in situ) PMID:34321999; (TS23, RNA in situ) PMID:21267068
- Cbs: (TS20, RNA in situ) PMID:12588964; (TS23, RNA in situ) PMID:12588964
- Rtn4: (TS22, RNA in situ) PMID:34321999
- Cryzl1: (TS22, RNA in situ) PMID:19521500
- Chd6: (TS22, RNA in situ) PMID:30186101; (TS22, RNA in situ) PMID:34321999
- Msi1: (TS24, immunohistochemistry) PMID:8660864; (TS22, RNA in situ) PMID:34321999
- Med7: (TS22, RNA in situ) PMID:34321999; (TS22, RNA in situ) PMID:19521500
- Plxnb2: (TS22, RNA in situ) PMID:15661641; (TS22, RNA in situ) PMID:34321999
- Smoc1: (TS22, RNA in situ) PMID:34321999
- Vangl2: (TS22, RNA in situ) PMID:34321999
- Neo1: (TS22, immunohistochemistry) PMID:17604699; (TS24, immunohistochemistry) PMID:23457482; 1 more
- Nsmce2: (TS22, RNA in situ) PMID:34321999
- Kif3a: (TS22, RNA in situ) PMID:34321999
- Rab3il1: (TS22, RNA in situ) PMID:34321999
- Idh3a: (TS22, RNA in situ) PMID:19521500
- Kcnk9: (TS23, RNA in situ) PMID:23236211; (TS25, RNA in situ) PMID:23236211
- Slit2: (TS24, RNA in situ) PMID:20436479; (TS20, RNA in situ) PMID:20436479; 2 more
- Galnt10: (TS22, RNA in situ) PMID:34321999
- Nmral1: (TS24, RNA in situ) PMID:16420439; (TS20, RNA in situ) PMID:16420439; 3 more

Structure: cerebral cortex ventricular layer
Identifier: EMAPA:17547
Parent terms: is a telencephalon ventricular layer; part of cerebral cortex
